# DLX5 human tf ARCHS4 coexpression

Organism: Homo sapiens
Source: Enrichr library ARCHS4 TFs Coexp
Set type: genes whose expression correlates most with the named gene across public RNA-seq samples
Resource: http://amp.pharm.mssm.edu/archs4

Genes (299):
AASDHPPT, AC005488.11, AC007560.1, AC090498.1, ACTG1P11, ACTG1P2, ACTL6B, ACTR1A, AKAP7, AL672296.1, ANKRD13C, ANKRD46, ARL2BP, ARL4D, ARMH4, ARX, ASCL1, ATAT1, ATCAY, ATL1, ATP6V0E2, ATP6V1A, AZIN1, BASP1P1, BEND5,
BLCAP, BRD3, BTF3L4, C18orf32, CACFD1, CATSPERH, CBX5, CCDC88A, CCNJ, CD200, CEP170P1, CEP95, CH17-472G23.1, CHCHD6, CHRNB2, CLDN16, CRB1, CRMP1, CRYZL1, CSDC2, CTB-50E14.5, CTC-338M12.13, CTD-2537I9.19, CTD-3138B18.4, CTH,
CTNNA2, CXADR, DBN1, DCTN6, DDHD2, DDX5, DLL1, DLX1, DLX6, DPF1, DPYSL5, DTD1, DYNC1I2, EID1, EIF4G2, ELAVL4, EPHA5, FAM110B, FAM241B, FAUP2, FEZ1, FNBP1L, FOXG1, FSD1, FXYD6,
GABARAPL2, GAD1, GAD2, GALNT14, GDAP1, GDAP1L1, GET1, GNG2, GOT2P2, GPHN, GRIA4, GSTA4, GSX2, H3-3B, HCRT, HDAC2, HDAC9, HES2, HMGN1, HNRNPK, HOXC5, HS3ST6, HSDL1, HSPA13, HSPA2,
HTATSF1, INA, IP6K2, IQCF3, JAKMIP2, JPT1, KBTBD6, KCTD13, KIFAP3, KLC1, KLF7, KLHDC2, KLHL7, KLHL9, KMT2E, LHX6, LHX8, LINC00674, LRP12, LRRC40, LUC7L, LY6H, LYSMD1, LZTS1, MACROH2A2,
MAGED1, MAGED2, MAGED4, MAGED4B, MAGEH1, MAGEL2, MAP2, MAPK10, MAPK8, MARCHF5, MARCHF6, MBIP, MEAF6, MED17, MINDY3, MLLT11, MOAP1, MRFAP1L1, MSANTD4, NAP1L3, NARF, NDUFA5, NECAP1, NGRN, NIPSNAP1,
NKIRAS2, NKX2-1, NOL4, NOL4L, NREP, NRXN3, NTM, NUDT11, NXF4, NXPH1, NXPH2, PAFAH1B3, PAIP2, PAK5, PCBP4, PCDHB10, PCDHB2, PCDHB9, PCDHGB6, PDE1A, PDS5B, PDZRN4, PFN2, PGAP1, PID1,
PIK3R3, PJA1, PKIA, PLS3, PNMA1, POU3F3, POU3F4, PPP2R1A, PROKR2, PSPHP1, PTP4A1, PTPRO, PXYLP1, RAB1A, RAB2A, RAB33A, RAB3IP, RAB8B, RAD54L2, RADX, RALGPS1, RANBP6, RBFOX2, RBM18, RBM4B,
RCN2, REEP1, RIMKLB, RND3, RO60, ROBO1, RP1-144F13.4, RP11-1018J11.1, RP11-1070B7.2, RP11-15K19.2, RP11-17M15.2, RP11-208G20.2, RP11-262H14.5, RP11-330C7.3, RP11-403B2.10, RP11-539G18.1, RP11-768G7.1, RP11-841C19.1, RP11-864N7.2, RP3-449O17.1, RRAGB, RTN1, RTN3, RTN4RL2, RUFY2,
RUFY3, SARAF, SCML2P1, SEC61A2, SERINC1, SLC16A14, SLC32A1, SLC6A1, SNRPEP10, SNTG1, SOX1, SOX11, SOX4, SOX6, SP9, SRP9, SSBP2, ST7, ST8SIA2, ST8SIA5, STAU2, STMN1, SVOP, SYNPR, TAF7,
TAGLN3, TBCB, TCAF1P1, TCF4, TERF2IP, TIMM17A, TLX3, TMEM11, TMEM131L, TMEM169, TMEM198, TMEM35A, TPGS2, TPST1, TRIM36, TRO, TSC22D1, TUBA1A, TUBAP2, TUBB2A, TUBB2B, TUBB2BP1, TUBB3, TUBB4AP1, UBQLN2,
USP11, VSTM2A, VWC2, WASF1, WDR47, WSB1, YWHAQ, ZNF112, ZNF250, ZNF260, ZNF300, ZNF355P, ZNF404, ZNF454, ZNF536, ZNF606, ZNF610, ZNF627, ZNF66, ZNF708, ZNF8-ERVK3-1, ZNF821, ZNF84, ZSCAN12
